Liver Metastasis
Mus musculus, Rat Genome Database disease ontology annotations

This disease involves transfer of a neoplasm from its primary site to the liver.

Identifier: DOID:9006618
Synonyms: liver metastases; metastatic liver disease; secondary liver cancer
Parent terms: is a liver cancer; is a Neoplasm Metastasis
Evidence codes: IAGP association of genotype and phenotype; IDA direct assay; IEP expression pattern; IMP mutant phenotype; ISO sequence orthology

Genes annotated directly (50):
- Ace (angiotensin I converting enzyme): IEP PMID:20380732
- Braf (B-Raf proto-oncogene, serine/threonine kinase): IAGP PMID:28787433 | severity, IAGP PMID:22331825; IAGP PMID:23010994; IAGP PMID:26775732; 1 more
- Ccl2 (C-C motif chemokine ligand 2): disease progression, ISO PMID:27058904
- Ccl5 (C-C motif chemokine ligand 5): treatment, IMP PMID:15692764
- Ccnd2 (cyclin D2): ISO PMID:19508551
- Ccng1 (cyclin G1): treatment, ISO PMID:10910035
- Cd44 (CD44 antigen): ISO PMID:17991717
- Chd4 (chromodomain helicase DNA binding protein 4): ameliorates, ISO PMID:28486105
- Cxcl10 (C-X-C motif chemokine ligand 10): treatment, IDA PMID:30381616
- Cxcl12 (C-X-C motif chemokine ligand 12): ameliorates, ISO PMID:30789971
- Cxcl15 (C-X-C motif chemokine ligand 15): ISO PMID:29679563
- Cxcr4 (C-X-C motif chemokine receptor 4): ameliorates, ISO PMID:29436696; ISO PMID:30789971
- Daxx (Fas death domain-associated protein): ISO PMID:30339629 | exacerbates, ISO PMID:30342802; ISO PMID:31942198
- Ddr1 (discoidin domain receptor family, member 1): IEP PMID:30666650; IMP PMID:33110221 | treatment, ISO PMID:29438985
- Ddr2 (discoidin domain receptor family, member 2): ameliorates, IMP PMID:22071959; ISO PMID:21701781
- Dmd (dystrophin, muscular dystrophy): ISO PMID:29154080
- Dock6 (dedicator of cytokinesis 6): ameliorates, ISO PMID:29587866
- Errfi1 (ERBB receptor feedback inhibitor 1): ISO PMID:29154080
- Fbxw7 (F-box and WD-40 domain protein 7): disease progression, ISO PMID:28846828
- Fgfr1 (fibroblast growth factor receptor 1): ISO PMID:19082464
- Fosl2 (fos-like antigen 2): ISO PMID:30114390
- Gpc3 (glypican 3): ISO PMID:28801286
- Hmbs (hydroxymethylbilane synthase): ISO PMID:1386052
- Il2 (interleukin 2): ISO PMID:9354462 | treatment, ISO PMID:11591892
- Iqsec1 (IQ motif and Sec7 domain 1): ISO PMID:22662237
- Map2k7 (mitogen-activated protein kinase kinase 7): ISO PMID:24533778
- Mir141 (microRNA 141): ISO PMID:28617555
- Mir148b (microRNA 148b): exacerbates, ISO PMID:29587866
- Mir155 (microRNA 155): ISO PMID:26885061
- Mir200b (microRNA 200b): ISO PMID:28617555
- Mir200c (microRNA 200c): ISO PMID:28617555
- Mir223 (microRNA 223): disease progression, ISO PMID:28846828
- Mir494 (microRNA 494): exacerbates, ISO PMID:24859161
- Mpl (Mpl proto-oncogene, thrombopoietin receptor): IMP PMID:30770989 | exacerbates, ISO PMID:30770989 | severity, ISO PMID:23747337
- Muc3a (mucin 3A, cell surface associated): ISO PMID:29154080
- Nras (Nras proto-oncogene, GTPase): ISO PMID:26799184 | susceptibility, ISO PMID:28011498; ISO PMID:28787433
- Pmp22 (peripheral myelin protein 22): ISO PMID:29154080
- Ptprb (protein tyrosine phosphatase receptor type B): treatment, IMP PMID:31348125
- Rictor (RPTOR independent companion of MTOR, complex 2): IMP PMID:30404068 | disease progression, ISO PMID:30404068
- Rnf43 (ring finger protein 43): ISO PMID:28789449
- Serpina10 (serine (or cysteine) peptidase inhibitor, clade A (alpha-1 antiproteinase, antitrypsin), member 10): ISO PMID:29154080
- Slc3a2 (solute carrier family 3 (activators of dibasic and neutral amino acid transport), member 2): severity, ISO PMID:11745822
- Slc7a5 (solute carrier family 7 (cationic amino acid transporter, y+ system), member 5): severity, ISO PMID:11718450; ISO PMID:11745822
- Slit2 (slit guidance ligand 2): ISO PMID:29154080
- Smad4 (SMAD family member 4): ISO PMID:17390050 | treatment, ISO PMID:29551247
- Sox30 (SRY (sex determining region Y)-box 30): ameliorates, IDA PMID:29739711
- Src (src proto-oncogene, non-receptor tyrosine kinase): disease progression, ISO PMID:7678609
- Syt13 (synaptotagmin XIII): ISO PMID:29154080
- Tgfbr2 (transforming growth factor, beta receptor II): ISO PMID:29154080
- Vegfa (vascular endothelial growth factor A): ISO PMID:22156924
